GO term: ribokinase activity
Species: Arabidopsis thaliana
Database: Gene Ontology annotations
Description: Catalysis of the reaction: ATP + D-ribose = ADP + D-ribose 5-phosphate.
Identifier: GO:0004747
Parent terms: is a phosphotransferase activity, alcohol group as acceptor; is a carbohydrate kinase activity
Aspect: molecular function
Evidence codes: IBA biological aspect of ancestor; IDA direct assay; IEA electronic annotation

Genes annotated directly (1):
- AT1G17160 (pfkB-like carbohydrate kinase family protein): enables, IDA PMID:27601466; IEA; IBA
